GO term: guanine nucleotide transmembrane transporter activity
Species: Aspergillus nidulans FGSC A4
Database: Gene Ontology annotations
Description: Enables the transfer of guanine nucleotides (GMP, GDP, and GTP) from one side of a membrane to the other.
Identifier: GO:0001409
Parent terms: is a purine nucleotide transmembrane transporter activity
Aspect: molecular function
Evidence codes: IBA biological aspect of ancestor; IEA electronic annotation

Genes annotated directly (1):
- ANIA_05132 (putative mitochondrial GTP/GDP transporter Ggc1): enables, IBA; IEA
